# retinitis pigmentosa 71

Organism: Drosophila melanogaster
Source: Alliance of Genome Resources disease annotations
Evidence codes: IEA electronic annotation

A retinitis pigmentosa that has material basis in mutation in the IFT172 gene on chromosome 2p23.

Associated genes (1):
- Oseg2 (Outer segment 2): implicated via orthology, IEA based on IFT172 (Hsa)

Identifier: DOID:0110363
Synonyms: RP71
Parent terms: is a autosomal recessive disease; is a retinitis pigmentosa
